Organism: Gallus gallus
Source: Gene Ontology annotations
Aspect: cellular component
Evidence codes: IEA electronic annotation

Genes annotated directly (1):
- RNH1 (ribonuclease/angiogenin inhibitor 1): part of, IEA

GO term: angiogenin-PRI complex
A stable heterodimer of angiogenin and placental ribonuclease inhibitor; interaction between angiogenin and PRI prevents angiogenin binding to its receptor to stimulate angiogenesis.
Identifier: GO:0032311
Synonyms: angiogenin-placental ribonuclease inhibitor complex
Parent terms: is a extracellular protein-containing complex
